Relations of Homo sapiens ANP32A in curated interaction databases, through Pathway Commons

ANP32A interacts with AAR2 (BioGRID) [PMID 28515276]; ACE2 (BioGRID) [PMID 36057605]; ACTB (BioGRID) [PMID 35831314]; ACTR2 (BioGRID) [PMID 35271311]; ADAP1 (BioGRID/HPRD) [PMID 12565890]; AHCYL1 (BioGRID) [PMID 26344197]; ANP32B (BioGRID) [PMID 26344197, 35831314]; ANP32E (BioGRID) [PMID 26344197]; ANXA2 (BioGRID) [PMID 24981860]; ANXA5 (BioGRID) [PMID 24981860]; APEX1 (BioGRID/HPRD) [PMID 12524539]; ARHGAP39 (BioGRID) [PMID 32203420]; ARHGEF39 (IntAct/BioGRID) [PMID 32203420]; ARPC1B (BioGRID) [PMID 22863883]; ATXN1 (IntAct/BioGRID/HPRD) [PMID 9353121, 32814053]; AXIN1 (IntAct/BioGRID/HPRD) [PMID 16169070]; B4GALT3 (BioGRID) [PMID 26344197]; B9D2 (IntAct/BioGRID) [PMID 26638075]; BAG1 (BioGRID) [PMID 22863883, 34428256]; BAP1 (BioGRID) [PMID 35446349]; BASP1 (BioGRID) [PMID 24981860]; BIRC3 (BioGRID) [PMID 30948266]; BMI1 (IntAct) [PMID 34316702]; BRD4 (BioGRID) [PMID 32416067, 35987950]; C1QBP (BioGRID) [PMID 35831314].
ANP32A interacts with CALM1 (BioGRID) [PMID 24981860]; CALM2 (BioGRID) [PMID 24981860]; CALM3 (BioGRID) [PMID 24981860]; CEP290 (IntAct/BioGRID) [PMID 26638075]; CFTR (IntAct) [PMID 36012204]; CHAF1A (BioGRID) [PMID 21209461]; CSNK2A1 (IntAct) [PMID 15287743]; CTNNB1 (IntAct) [PMID 20195357]; CUL3 (BioGRID) [PMID 35563538]; DCAF1 (BioGRID) [PMID 26344197]; DDA1 (BioGRID) [PMID 37689310]; DERL1 (BioGRID) [PMID 28137758]; DLD (IntAct/BioGRID) [PMID 29128334]; DMAP1 (BioGRID) [PMID 26344197]; DOCK8 (IntAct/BioGRID) [PMID 32203420]; DRG1 (BioGRID) [PMID 35271311]; E2F1 (IntAct) [PMID 34591642]; E2F4 (BioGRID) [PMID 35253629]; E4F1 (IntAct/HPRD) [PMID 17557114]; EFTUD2 (BioGRID) [PMID 28515276]; EIF3E (BioGRID) [PMID 26344197]; EIF4A3 (BioGRID) [PMID 22863883]; EIF6 (BioGRID) [PMID 24981860]; ELAVL1 (BioGRID/HPRD) [PMID 11565755, 11729309]; ELOVL1 (BioGRID) [PMID 35271311].
ANP32A interacts with ESR1 (BIND/BioGRID) [PMID 15308690]; EZH2 (BioGRID) [PMID 36517590]; FKBP3 (BioGRID) [PMID 24981860]; FZR1 (BioGRID) [PMID 33306668]; H2AC20 (BioGRID) [PMID 15136563]; H2AX (BioGRID) [PMID 28242625]; H2BC21 (BioGRID) [PMID 15136563]; H3-4 (BioGRID) [PMID 11163245]; H3C1 (BioGRID) [PMID 15100215, 15136563]; H3C10 (BioGRID) [PMID 15100215, 15136563]; H3C11 (BioGRID) [PMID 15100215, 15136563]; H3C12 (BioGRID) [PMID 15100215, 15136563]; H3C13 (BioGRID) [PMID 29104064]; H3C14 (BioGRID) [PMID 29104064]; H3C15 (BioGRID) [PMID 29104064]; H3C2 (BioGRID) [PMID 15100215, 15136563]; H3C3 (BioGRID) [PMID 15100215, 15136563]; H3C4 (BioGRID) [PMID 15100215, 15136563]; H3C6 (BioGRID) [PMID 15100215, 15136563]; H3C7 (BioGRID) [PMID 15100215, 15136563]; H3C8 (BioGRID) [PMID 15100215, 15136563]; H4C1 (BioGRID) [PMID 11163245, 15136563]; H4C11 (BioGRID) [PMID 11163245, 15136563]; H4C12 (BioGRID) [PMID 11163245, 15136563]; H4C13 (BioGRID) [PMID 11163245, 15136563].
ANP32A interacts with H4C14 (BioGRID) [PMID 11163245, 15136563]; H4C15 (BioGRID) [PMID 11163245, 15136563]; H4C16 (BioGRID) [PMID 11163245, 15136563]; H4C2 (BioGRID) [PMID 11163245, 15136563]; H4C3 (BioGRID) [PMID 11163245, 15136563]; H4C4 (BioGRID) [PMID 11163245, 15136563]; H4C5 (BioGRID) [PMID 11163245, 15136563]; H4C6 (BioGRID) [PMID 11163245, 15136563]; H4C8 (BioGRID) [PMID 11163245, 15136563]; H4C9 (BioGRID) [PMID 11163245, 15136563]; HIRIP3 (IntAct/BioGRID) [PMID 24981860]; HNRNPH1 (BioGRID) [PMID 26760575]; HSPB3 (IntAct/BioGRID/HPRD) [PMID 16169070]; JUN (IntAct) [PMID 25609649]; KPNA1 (IntAct/BioGRID/HPRD) [PMID 16713569, 35271311]; KPNA5 (IntAct/BioGRID/HPRD) [PMID 16713569, 22810585, 25158218]; KPNA6 (IntAct/BioGRID/HPRD) [PMID 16713569, 35271311]; KRAS (BioGRID) [PMID 27684187]; LHX3 (BioGRID) [PMID 23861948]; LINC00632 (BioGRID) [PMID 36527092]; MAP1B (BioGRID/HPRD) [PMID 12807913]; MAPT (IntAct) [PMID 35063084]; MARCKS (BioGRID) [PMID 24981860]; MEPCE (BioGRID) [PMID 17643375]; MMGT1 (BioGRID) [PMID 27342126].
ANP32A interacts with MYC (BioGRID) [PMID 30415952, 36424410]; MYO10 (BioGRID) [PMID 36861887]; NEDD4 (IntAct/BioGRID) [PMID 24981860]; NINL (BioGRID) [PMID 26485645]; NR3C1 (IntAct) [PMID 20195357]; NSFL1C (IntAct/HPRD) [PMID 16169070]; NTRK1 (BioGRID) [PMID 25921289]; OR2C1 (BioGRID) [PMID 24981860]; OTUB1 (IntAct) [PMID 26752685]; OXSR1 (BioGRID) [PMID 22863883]; PAK4 (IntAct) [PMID 29100370]; PAPPA (BioGRID) [PMID 26344197]; PARK7 (BioGRID) [PMID 24981860]; PCBP1 (IntAct/BioGRID) [PMID 21988832]; PDIA3 (BioGRID) [PMID 24981860]; PDIA4 (BioGRID) [PMID 24981860]; PDLIM5 (BioGRID) [PMID 22863883]; PEBP1 (BioGRID) [PMID 24981860]; PGAM1 (BioGRID) [PMID 24981860]; PGR (BioGRID) [PMID 15308690]; PKM (BioGRID) [PMID 22863883]; PLIN3 (BioGRID) [PMID 22863883]; PPARG (BioGRID) [PMID 15308690]; PPIB (BioGRID) [PMID 24981860]; PPP2CA (IntAct) [PMID 21806989].
ANP32A interacts with PRKCSH (BioGRID) [PMID 24981860]; PSMA1 (BioGRID) [PMID 35831314]; PSMA3 (BioGRID) [PMID 35831314]; PTMA (BioGRID) [PMID 35831314]; PTMS (BioGRID) [PMID 24981860]; PTPRC (HPRD) [PMID 1655467]; RARA (BIND) [PMID 15308690]; RBM8A (BioGRID) [PMID 24981860]; RECQL4 (BioGRID) [PMID 29229926]; RPA2 (BioGRID) [PMID 22863883]; SAR1B (BioGRID) [PMID 35271311]; SERPINE1 (IntAct/BioGRID) [PMID 30833792]; SET (BioGRID/HPRD) [PMID 11163245, 11909973, 17142970]; SLFN11 (BioGRID) [PMID 33863777]; SMARCAD1 (BioGRID) [PMID 26344197]; SOD1 (BioGRID) [PMID 24981860]; SOX2 (IntAct/BioGRID) [PMID 23667531]; SRP14 (BioGRID) [PMID 22863883]; SSB (BioGRID) [PMID 22863883]; SSRP1 (BioGRID) [PMID 26344197]; STMN1 (BioGRID) [PMID 24981860]; SUMO2 (BioGRID) [PMID 24981860]; TAF1 (BIND) [PMID 12808131]; TAF1A (BioGRID) [PMID 11163245]; THRB (BIND/BioGRID) [PMID 15308690].
ANP32A interacts with TKT (BioGRID) [PMID 24981860]; TNIP2 (BioGRID) [PMID 27609421]; TPD52L2 (BioGRID) [PMID 22863883]; TRAF1 (IntAct) [PMID 14743216]; TRIM26 (BioGRID) [PMID 33869196]; TRIM67 (BioGRID) [PMID 36215168]; U2AF2 (BioGRID) [PMID 26641092]; UBE2M (BioGRID) [PMID 28581483]; VBP1 (BioGRID) [PMID 22863883]; VPS72 (BioGRID) [PMID 26344197]; XPO1 (BioGRID/HPRD) [PMID 11565755]; YEATS4 (BioGRID) [PMID 26344197]; ZDHHC5 (IntAct) [PMID 31402609]; ZRANB1 (BioGRID) [PMID 35944360].
ANP32A is in a complex with ACTB (CORUM) [PMID 29106904]; ANP32B (CORUM) [PMID 29106904]; C1QBP (CORUM) [PMID 29106904]; PSMA1 (CORUM) [PMID 29106904]; PSMA3 (CORUM) [PMID 29106904]; PTMA (CORUM) [PMID 29106904]; RAB11A (CORUM) [PMID 29106904]; SLC25A3 (CORUM) [PMID 29106904]; SLC25A5 (CORUM) [PMID 29106904].